# GUGGCUU

Organism: Mus musculus
Source: miEAA, miRBase Seed family mature

microRNAs (1):
- mmu-miR-7091-3p
